NADPH phosphatase activity
Sus scrofa, Gene Ontology annotations

Catalysis of the reaction: NADPH + H2O = NADH + hydrogenphosphate.

Identifier: GO:0102757
Parent terms: is a phosphatase activity
Aspect: molecular function
Evidence codes: IEA electronic annotation

Genes annotated directly (1):
- NOCT (nocturnin): enables, IEA
